Organism: Mus musculus
Source: MSigDB 2026.2.Mm, GO biological process

Members (62):
- Adcy5 (adenylate cyclase 5)
- Adcy6 (adenylate cyclase 6)
- Adrb2 (adrenergic receptor, beta 2)
- Alk (anaplastic lymphoma kinase)
- Aplp1 (amyloid beta precursor like protein 1)
- App (amyloid beta precursor protein)
- Atp1a3 (ATPase, Na+/K+ transporting, alpha 3 polypeptide)
- Cav2 (caveolin 2)
- Comt (catechol-O-methyltransferase)
- Dnm2 (dynamin 2)
- Drd1 (dopamine receptor D1)
- Drd2 (dopamine receptor D2)
- Drd3 (dopamine receptor D3)
- Drd4 (dopamine receptor D4)
- Drd5 (dopamine receptor D5)
- Dtnbp1 (dystrobrevin binding protein 1)
- Flna (filamin, alpha)
- Gabrb3 (GABRB3, gamma-aminobutyric acid type A receptor subunit beta 3)
- Gm527 (predicted gene 527)
- Gna11 (guanine nucleotide binding protein, alpha 11)
- Gna14 (guanine nucleotide binding protein, alpha 14)
- Gna15 (guanine nucleotide binding protein, alpha 15)
- Gnai1 (G protein subunit alpha i1)
- Gnal (guanine nucleotide binding protein, alpha stimulating, olfactory type)
- Gnao1 (guanine nucleotide binding protein, alpha O)
- Gnaq (guanine nucleotide binding protein, alpha q polypeptide)
- Gnas (GNAS complex locus)
- Gnb5 (guanine nucleotide binding protein (G protein), beta 5)
- Gper1 (G protein-coupled estrogen receptor 1)
- Htr1a (5-hydroxytryptamine (serotonin) receptor 1A)
- Htr2a (5-hydroxytryptamine (serotonin) receptor 2A)
- Htr2b (5-hydroxytryptamine (serotonin) receptor 2B)
- Htr2c (5-hydroxytryptamine (serotonin) receptor 2C)
- Htr3a (5-hydroxytryptamine (serotonin) receptor 3A)
- Htr3b (5-hydroxytryptamine (serotonin) receptor 3B)
- Htr4 (5 hydroxytryptamine (serotonin) receptor 4)
- Htr6 (5-hydroxytryptamine (serotonin) receptor 6)
- Htr7 (5-hydroxytryptamine (serotonin) receptor 7)
- Htt (huntingtin)
- Klf16 (Kruppel-like transcription factor 16)
- Lrrk2 (leucine-rich repeat kinase 2)
- Mbd2 (methyl-CpG binding domain protein 2)
- Ncstn (nicastrin)
- Nherf1 (NHERF family PDZ scaffold protein 1)
- Nr1h4 (nuclear receptor subfamily 1, group H, member 4)
- Nr4a3 (nuclear receptor subfamily 4, group A, member 3)
- Oprm1 (opioid receptor, mu 1)
- Palm (paralemmin)
- Prkca (protein kinase C, alpha)
- Prkcb (protein kinase C, beta)
- Prkd1 (protein kinase D1)
- Prmt5 (protein arginine N-methyltransferase 5)
- Ptger1 (prostaglandin E receptor 1 (subtype EP1))
- Rgs4 (regulator of G-protein signaling 4)
- Rgs8 (regulator of G-protein signaling 8)
- Rgs9 (regulator of G-protein signaling 9)
- Sin3a (SIN3 transcription regulator family member A)
- Slc1a1 (solute carrier family 1 (neuronal/epithelial high affinity glutamate transporter, system Xag), member 1)
- Slc6a4 (solute carrier family 6 (neurotransmitter transporter, serotonin), member 4)
- Taar1 (trace amine-associated receptor 1)
- Tgm2 (transglutaminase 2, C polypeptide)
- Vps35 (VPS35 retromer complex component)

Gene set: GOBP_RESPONSE_TO_MONOAMINE
response to monoamine
Exact source: GO:0071867
